# PIPERONYL BUTOXIDE

Organism: Homo sapiens
Source: DSigDB
Evidence: text mining of abstracts

Genes named with it (190):
- AHR: PMID 22653785, 24819724, 21840222, 25054303, 21384158, 24998545
- LDHA: PMID 22474518, 20937233, 20566413, 19815400, 23624196, 21837946
- CYP2C8: PMID 21730012, 23150991, 21184141, 23892164, 24515656, 23711137
- CD8A: PMID 21692299, 24856455, 21732912, 21383238, 21739260, 24825778
- CALCA: PMID 23018308, 21855139, 24348697, 23015356, 20884991, 22795918
- ARCN1: PMID 20682030, 24645143, 24638521, 19820074, 21645378, 22299532
- LEP: PMID 23631780, 22118645, 22576880, 22609202, 23561637, 20433334
- CYP2B6: PMID 21730012, 24467826, 19937910, 23538495, 22488906, 22969050
- GP6: PMID 19931584, 21751839, 24214843, 21034554, 21034554, 21034554
- BDNF-AS: PMID 21839142, 21684308, 22837036, 24760865, 20190766, 21192984
- ACSM3: PMID 24866176, 23746238, 23386614, 23386614, 22880019, 23277536
- AKR1B1: PMID 23645034, 20688881, 22788869, 22907191, 22467018, 23222885
- IFNA1: PMID 22547817, 20385878, 23630584, 21128825, 21238621, 21544902
- ST3GAL4: PMID 24278883, 23677864, 22179968, 21139234, 24972580, 24078031
- SGCD: PMID 22457143, 23269227, 22489450, 24638521, 24638597, 24638364
- CYP20A1: PMID 22822057, 20232338, 24267695, 22606826, 19883652, 19937914
- PRRT2: PMID 22439764, 19889806, 23793725, 24550541, 24626340, 20705605
- PHETA1: PMID 24984194, 22133436, 22506416, 22569166, 24178794, 21929288
- NELFCD: PMID 23123470, 22745643, 21340202, 21911603, 23918983, 22691352
- ATP1B1: PMID 23913320, 22772990, 24130856, 24130856, 23238263, 21761738
- ISYNA1 (inositol-3-phosphate synthase 1): PMID 22102605, 20805475, 21034324, 21977805, 21977869, 20518312
- MTOR: PMID 23128843, 23626835, 23914195, 22723766, 24850187, 21179008
- NGF: PMID 23761902, 22922993, 22654716, 20029964, 22812497, 20398469
- GCG: PMID 21969805, 22710060, 23459752, 22710812, 23666968, 23666968
- EPHB2: PMID 21548948, 22180356, 22716253, 21376701, 20671721, 22658855
- VCAM1: PMID 24710469, 22007554, 23743972, 23743972, 21679760, 21679760
- VTRNA1-1: PMID 24472402, 22954121, 24447516, 23735181, 22188874, 21345654
- SLC26A1: PMID 22853439, 25079279, 20709972, 24509154, 20101389, 22972318
- DECR1: PMID 20801664, 23892164, 22556360, 24688652, 22149086, 24548400
- IRF6: PMID 21933712, 21261441, 23900245, 20008799, 24387839, 19932216
- MPO: PMID 22548236, 23573045, 23644119, 19756779, 24380343, 21508671
- OCLN: PMID 22702457, 22834550, 23308387, 24843971, 24606984, 23776263
- SIL1: PMID 20143961, 24909541, 23892219, 21789087, 21711483, 20553679
- CA3: PMID 24795767, 20920483, 24263275, 21115103, 21203567, 24257517
- SLC7A1: PMID 24697065, 22805955, 24594394, 24483095, 24830241, 22136617
- INS (insulin): PMID 20160245, 21143717, 23908845, 24128998, 24526357, 23579626
- ROCK1: PMID 20598199, 24795767, 21873444, 21622217, 23376156, 20433334
- FGF13: PMID 23770451, 19937913, 21374987, 21935373, 23522402, 19900492
- GP1BB: PMID 23190330, 23190330, 22132967, 20380929, 20380929, 20380929
- PPIG: PMID 24959208, 23894517, 20540120, 20946692, 23351575, 20025819
- PLXNA3 (plexin A3): PMID 23928013, 23436720, 22944232, 22461422, 23459707, 24161891
- ACE: PMID 20063097, 22040494, 21615218, 20658184, 22571500, 24628092
- CNR2: PMID 24211785, 24384256, 24147028, 24727978, 23421098, 21106058
- TLR4 (toll like receptor 4): PMID 21212282, 23062774, 23062774, 24130379, 24130379, 22172266
- IL1B: PMID 20238127, 20707078, 22256649, 22256649, 20380802, 20731121
- ICAM1: PMID 21192826, 20036342, 20214073, 21822669, 20148137, 24710469
- CYREN: PMID 20950634, 21728204, 21761448, 20879386, 22162191, 22854973
- JAK2: PMID 21095048, 21128825, 21993415, 23051187, 22083993, 22083993
- NDUFA5: PMID 21967745, 22500901, 22569166, 24688652, 21224254, 20392690
- SERPINB2: PMID 21672429, 20514421, 21965376, 24099000, 23535189, 20045213
- TNF: PMID 21921160, 21628973, 22547817, 23433455, 24699213, 21933712
- CASP3: PMID 21144461, 23649388, 21195151, 22387602, 21809591, 22699071
- ABCA1: PMID 20512168, 23526029, 22085719, 23208427, 21500230, 21873444
- CEACAM1: PMID 24128197, 24530448, 24343527, 20362079, 23359771, 25078584
- IRS4: PMID 21785636, 23248171, 20208423, 20555375, 23660953, 23660953
- TACR2: PMID 21244440, 23208427, 24239106, 19775751, 21601015, 23422792
- HBB: PMID 20171882, 22073800, 24272774, 24352993, 21736478, 20855202
- IL13: PMID 25006938, 23268480, 21340202, 23025484, 21121978, 24815889
- IL6: PMID 22741260, 23389659, 23508312, 24247278, 23628149, 21473904
- AGT (angiotensinogen): PMID 21485550, 24800825, 21929288, 23462816, 23997803, 23794945
- TP53: PMID 20447867, 20085733, 19815400, 23630584, 22427977, 24417973
- CCL5: PMID 20573836, 20573836, 23143790, 23645175, 21679760, 20935081
- TAS2R62P: PMID 21274905, 24070198, 24265106, 21192984, 22950911, 22950911
- CDT1: PMID 24907555, 22615365, 22615365, 22615365, 22006742, 23019956
- ALB (albumin): PMID 21571896, 22321325, 20495311, 23063943, 21418528, 24927232
- MMP2: PMID 24271334, 21353475, 22496834, 21345984, 21345984, 24566008
- CFB: PMID 20462022, 23574304, 23913622, 22308678, 21520713, 24824576
- ESR1: PMID 23512496, 24194966, 23246986, 22938449, 20404154, 22467018
- F3: PMID 21390576, 24050263, 23868537, 23383348, 21502874, 21223696
- MMP1: PMID 21535500, 22716253, 24136296, 21975818, 21975818, 22303715
- IL3: PMID 22474250, 22083993, 22083993, 21431790, 21431790, 21431790
- HFE: PMID 24935337, 23748540, 23892605, 22184655, 20593115, 20593115
- TAOK1: PMID 20852747, 24843971, 24002729, 24710469, 22007554, 23744253
- REXO1L1P: PMID 22529334, 23438228, 20707115, 20383223, 21112120, 20642446
- FOXP3: PMID 21746962, 21607944, 22739408, 21238621, 22789131, 20388474
- TYRP1: PMID 24713564, 21658929, 22355577, 22414478, 22768247, 20661184
- PLAU: PMID 22102605, 21838676, 20887879, 22610062, 24693189, 21787665
- IL10: PMID 22510802, 20536794, 22502796, 21753147, 22219414, 22321330
- NONO: PMID 21453715, 21999691, 23781178, 20812145, 20812145, 24496016
- TCOF1: PMID 22513051, 23935072, 23935072, 20502647, 24398515, 24834858
- SCD (stearoyl-CoA desaturase): PMID 22089622, 23156092, 23156092, 24742208, 22687382, 22687382
- NHS: PMID 24037334, 20594624, 22240515, 20530027, 22214997, 25021666
- NFKB2: PMID 20852747, 20518312, 21821267, 24739281, 20190410, 21975818
- PALS2: PMID 21153920, 21167938, 22023293, 23990812, 22118695, 22855292
- SLC6A3: PMID 23175811, 24747532, 20848783, 22345403, 23086022, 23086022
- APEX1: PMID 24075420, 24830241, 20127075, 23898661, 22551092, 22551092
- IL4: PMID 22510802, 24103877, 22585464, 21636996, 21636996, 20707078
- ARTN: PMID 21838676, 23234789, 23234789, 21604994, 22833211, 22579457
- EGFR: PMID 21402118, 24390343, 23042146, 23990812, 23632456, 21138763
- PTGS1: PMID 23966321, 22179968, 22179968, 23500882, 22791150, 22917809
- GAP43: PMID 22922993, 21308798, 21308798, 24972580, 24972580, 21106058
- POMC: PMID 23128452, 22574561, 20715483, 22414478, 20920483, 23648659
- CYGB: PMID 21713509, 23942019, 21047134, 24772563, 22969050, 24897853
- ATP8A2: PMID 20233727, 21967745, 24244323, 21112323, 22772990, 20050725
- CSF3: PMID 23424083, 24648064, 24763026, 23079059, 23079059, 20237318
- HTT (huntingtin): PMID 23324594, 24737938, 21244440, 21244440, 21658929, 21658929
- ERN1: PMID 21398633, 23331932, 24711851, 24442147, 20136702, 22550476
- PTK2B: PMID 20888398, 20888398, 20462044, 24061149, 22233939, 22942720
- HSPA5: PMID 21884680, 24442147, 23760988, 23979425, 20054003, 24224909
- IL18: PMID 22551253, 20121409, 20121409, 24496016, 20102673, 24590377
- FN1: PMID 23176567, 24816403, 22689499, 20621183, 21232035, 23276663
- DHFR: PMID 23257023, 21224254, 23395669, 24565675, 25035991, 21034554
- ATP1A3: PMID 20132213, 21106771, 21666956, 22093738, 23411599, 21609572
- ATF3: PMID 22610062, 24133248, 22795918, 22795918, 20423715, 23229959
- EGF: PMID 21548948, 24390343, 20795361, 19770167, 23632456, 21138763
- TSC1: PMID 23918803, 20549475, 22532625, 23857982, 22491672, 20101229
- SETD2: PMID 23601103, 24587090, 23948880, 20711226, 21155627, 23727354
- BCL2: PMID 20623781, 23117066, 21367852, 20406667, 19815400, 22699071
- GINS1 (GINS complex subunit 1): PMID 20120419, 22067945, 22576880, 21637024, 20707204, 23497035
- GCH1: PMID 22483315, 22903611, 23738148, 21375482, 24661728, 20887755
- MXD3: PMID 22716253, 23176567, 24378395, 20433334, 22705642, 23276663
- SLC17A5: PMID 24552389, 21995671, 21761738, 21110437, 23575074, 25095354
- GCK (glucokinase): PMID 23517731, 23532499, 24726491, 24726491, 24139354, 20688881
- MAPK3: PMID 24039256, 22532625, 22474250, 21602138, 24144353, 23085339
- PPT1: PMID 21489102, 23684016, 23549442, 23421568, 21855139, 24348697
- PPARG (peroxisome proliferator activated receptor gamma): PMID 22173504, 20705122, 22361062, 23856900, 20007285, 24023685
- PNPLA3: PMID 22644792, 20484835, 23872146, 23293533, 25054160, 23561637
- HPD: PMID 20621021, 23973076, 24167607, 22586034, 22363768, 24997656
- BEST1: PMID 21624465, 22343141, 23553671, 22610062, 22513051, 21468001
- CCN2: PMID 23544552, 23388334, 21602138, 20331991, 23199377, 23199377
- SLC25A16: PMID 22721556, 22012585, 24312756, 21929835, 21541064, 21141480
- RNASEH2A: PMID 23526029, 22716253, 23459206, 21744312, 22097732, 21476604
- OPRD1: PMID 24583022, 24583022, 23453713, 21458544, 21295407, 21295407
- SCN5A: PMID 20579242, 24448966, 24715425, 21716935, 23075413, 22744762
- AQP5: PMID 21244858, 22226856, 24961850, 24961850, 23663346, 23663346
- CSF2: PMID 20523069, 21357940, 22547677, 23789706, 23789706, 20479889
- PALLD: PMID 24843928, 20075186, 22627039, 20545921, 21266037, 22429458
- IL5: PMID 21121978, 23533467, 20385191, 23089405, 25008888, 25008888
- CYCS: PMID 20523069, 22357545, 24291159, 20872795, 24992336, 20606301
- EDN1: PMID 21958793, 21821267, 19263286, 23290115, 23290115, 22115402
- HSPA4: PMID 22635052, 23789228, 22387602, 21625540, 22178397, 23416714
- MTR: PMID 20185396, 24212396, 21694816, 21586486, 22978301, 20953811
- MAOB: PMID 23116392, 23116392, 21861822, 21647712, 21812497, 24252492
- CNR1: PMID 20833475, 24196024, 24211785, 23960729, 22613131, 21203567
- CSN2: PMID 23118515, 24176945, 20598199, 22550941, 23111331, 21822669
- GFAP: PMID 19433012, 24247278, 21402118, 20238127, 21329662, 21115103
- POLD4 (DNA polymerase delta 4, accessory subunit): PMID 24867722, 21720134, 20190410, 20705162, 24905526, 24167031
- CBL: PMID 23125852, 22509006, 21153920, 23577023, 23577023, 22576880
- CD68 (CD68 molecule): PMID 24497136, 23111331, 23441457, 22391745, 23277536, 20735814
- CD4: PMID 22824633, 21692299, 23462140, 24856455, 23011399, 20622679
- IGFBP1: PMID 23908845, 24903000, 20003171, 21794015, 23485865, 21070767
- RHO: PMID 23320748, 21278618, 22738166, 21460727, 20804843, 22479647
- AATF: PMID 23211760, 24648738, 21585331, 21791295, 23459707, 24523315
- NFKB1: PMID 25095382, 24843971, 20518312, 20036342, 20214073, 20143141
- HTR4: PMID 24129119, 24198761, 24622785, 20010834, 24465249, 21051107
- AWAT2 (acyl-CoA wax alcohol acyltransferase 2): PMID 20062522, 24645143, 22953877, 24854917, 21267002, 21267002
- SLC25A20: PMID 23234005, 24858929, 23951173, 23660328, 23632377, 24819724
- IL27: PMID 24337746, 21183277, 21183277, 21779278, 23132584, 21607944
- ACKR5: PMID 24702065, 24702065, 21865789, 24023685, 20404154, 21168219
- HEBP1: PMID 23936606, 23936606, 24219386, 23227819, 23857982, 22871994
- APP: PMID 23210837, 24070198, 22178568, 22178568, 22178568, 23202730
- STAT3: PMID 24843831, 21383238, 22268122, 24550541, 24550541, 24992071
- VEGFA: PMID 23541263, 21475978, 22835519, 19538465, 21500230, 19263286
- ACHE: PMID 21976849, 24338032, 21273074, 21052936, 22081505, 24148880
- TRAPPC9: PMID 22488594, 21327572, 22858483, 22953237, 20727664, 20406667
- IL2: PMID 22013398, 25031464, 23260862, 21183277, 20566413, 22691352
- SMAD2: PMID 20613497, 23535189, 24378395, 20423715, 24762191, 23459932
- HK1: PMID 23624022, 24442147, 22576880, 23933749, 23443005, 22355110
- LCN1: PMID 19962171, 23204443, 23769845, 24638521, 25024218, 21174613
- AURKB: PMID 21377197, 23459206, 24900695, 21975818, 19889806, 23033494
- MMEL1: PMID 24156451, 20865816, 24519128, 24863315, 22487384, 24647112
- ROS1: PMID 23290946, 24320697, 24206941, 21439360, 22134636, 24459905
- CASP9 (caspase 9): PMID 22352982, 23726389, 22540007, 24195080, 24582363, 21419148
- IFNG: PMID 21679874, 20566413, 21302490, 20121409, 23239000, 20149867
- F9: PMID 22529334, 23262417, 21502874, 22229668, 21519749, 23136837
- P2RY2: PMID 21720134, 21565445, 24622785, 21865290, 24903857, 20200219
- PRDX2: PMID 22035646, 21755599, 23830445, 24103013, 24156265, 22693582
- TXN (thioredoxin): PMID 20707078, 23245351, 21615774, 23567478, 23290060, 22732447
- GRIN2B: PMID 21177185, 24760865, 23528046, 23528046, 22027786, 24114429
- OPTN: PMID 23185029, 24324956, 21158552, 22944457, 23063943, 23066021
- SYP: PMID 21517843, 23766238, 21308798, 25045655, 20479889, 23625556
- DDR2: PMID 21440508, 22809093, 22440063, 23313562, 25095624, 23440467
- SIRT1: PMID 22498017, 23185430, 22267730, 21224254, 24769256, 23104101
- MMP9: PMID 22429351, 22053741, 21374987, 22491155, 20029964, 22496834
- NSG1: PMID 22344586, 22314662, 21929288, 21965376, 22832492, 23459932
- SHBG: PMID 24127622, 22321330, 20476582, 23126349, 24351534, 24758270
- PLAT (plasminogen activator, tissue type): PMID 20199277, 20045213, 20045213, 23525250, 24649933, 21993838
- DDT: PMID 20232338, 21370390, 22686575, 21266037, 22520274, 21306631
- NR3C1: PMID 21453715, 20399565, 24462390, 20339369, 20493895, 24992071
- AQP4: PMID 23746426, 23746426, 22226856, 22574594, 24773551, 24773551
- BCL2L1: PMID 21367852, 21192826, 21980434, 22551092, 23458484, 24195080
- REG3A: PMID 24177343, 24424292, 24929084, 23025484, 22410505, 24284839
- ASRGL1: PMID 23776648, 20701129, 20592422, 25095354, 24937450, 19452123
- IDE: PMID 22001305, 21945291, 20809259, 23272118, 21129477, 21203835
- HMOX1: PMID 24140888, 21497407, 21497407, 24566008, 20711226, 23239252
- DIANPH: PMID 23254900, 20127120, 21278716, 20010545, 23946292, 24739281
- GPX1: PMID 21280542, 23806024, 23239675, 21995671, 20532670, 23417770
- TLR2: PMID 24739281, 22172266, 22962064, 23239000, 23844229, 23277536
- PCNA: PMID 21978826, 23459206, 22079539, 20671721, 24038470, 22493904
- SOD1: PMID 20080168, 22163188, 24816742, 24697065, 22805955, 23544552
